Organism: Homo sapiens
Source: GTRD 20.06 (part 3 of 16)
Method: at least one ChIP-seq meta-cluster of the factor in the promoter, -1000 to +100 bp from the transcription start site

Bound genes, continued:
ENSG00000227864, COPS8P3, FZD2, ENSG00000280178, PUF60, RN7SL731P, EVA1A-AS, GAS6-DT, CA5BP1, AC089998.2, ENSG00000280260, MOV10, ENSG00000223714, LRIG2, HNRNPMP1, GNB1-DT, INTS6L-AS1, DPY19L1, DNMT1, QRICH2, ENSG00000255581, ENSG00000266960, AL353801.3, MIR450A2, LINC02902,
ENSG00000271569, RNU6-880P, ENSG00000205361, AL137026.1, SIRAL2, CCDC83, CISD2, GINS2, ENSG00000181222, CHM, ARFGEF1, PLAAT5, ENSG00000259021, NRSN1, ENSG00000278877, PIAS1, AC104534.1, MPV17L2, ROR1, RN7SL499P, HIGD1B, AC084819.1, KLK13, CCR2, SPARC,
SCFD2, BNC1, TMEM45B, IQUB, RNU1-72P, RNU6-218P, WDR93, EID2B, CYYR1, KITLG, MYH8, TRIM60P14, IMMT, TRIP6, PPP2R1A, SRSF4, ENSG00000237169, AC017002.5, CFAP57, KRR1, ENSG00000233766, IZUMO3, ENSG00000228146, UROS, ENO1,
TRAJ51, LOC105374796, ENSG00000279016, AP003555.1, ZBTB8A, TAF1A, TIRAP-AS1, DPPA4, LOC105379178, MBP, AC097478.2, RABL6, LOC100420186, LINC01581, RNU6-993P, ENSG00000214890, TMEM255A, RNU6-1081P, SEMA6A, ENSG00000261691, GLULP6, GPR150, EIF3J, ENSG00000229358, CERS2,
MRPS11, ASCC3, MTHFD2P3, LINC01012, ENSG00000260778, PRMT8, SNORD105, BTNL9, SWAP70, CYCSP2, CNTNAP3C, IDH1-AS1, SRP72P2, RNU6-1062P, DACH1, COX7A1, PGS1, MIR1471, SGPP2, CDK16, ENSG00000239995, NDUFAF5, TMEM248, ENSG00000251802, LOC100128293,
SNORA51, PDCD2P1, SPON2, RPUSD1, LINC01547, ENSG00000224711, NARF-AS2, RPL18AP7, ENSG00000279526, ENSG00000259799, EPS8L3, SNX6, PGM3, SKOR1, LMNTD2, LINC02331, COX11, ENSG00000256745, ENSG00000257129, AC069079.1, RP2, ENSG00000206144, AC084125.3, AC009093.2, ENSG00000270620,
RPS7P11, PLXNB1, MIR1207, RNVU1-4, RNU6-181P, OLFM2, RNU6-406P, RPL27P4, LINC02626, SPIDR, ENSG00000243243, INSL6, RNU7-138P, AC008406.3, DGAT2, METTL26, UVSSA, RNA5SP408, ENSG00000270966, ENSG00000233108, VTRNA1-3, ENSG00000227180, PIGM, DGAT1, LOC124900310,
ACY3, AC020558.1, ENSG00000226419, RN7SL380P, ENSG00000230564, HS3ST1, STARD13, ENSG00000236258, SNX33, SNORA50D, ENSG00000233070, TMEM132A, PAPPA, ENSG00000232063, PRSS47P, ENSG00000228327, AL022313.4, TAS2R62P, MIR3135A, KHDRBS1, LOC105375523, ENSG00000274637, CYP2AC1P, RPL12P7, WIPF2,
AC013553.4, SRSF6, MIR320B1, MAPRE2, ETV6, KRT8P19, ZNF620, RPL13A, SYS1, ENSG00000279201, ABCF2P2, ENSG00000214559, AL110115.2, NOC2LP1, RN7SL806P, AC105389.1, LBX2, LOC124900381, ENSG00000235698, AKT2, AC005523.1, MIR425, ENSG00000206417, LOC105371899, PITX1,
UGT2B11, ENSG00000275559, POF1B, ZFP1, ENSG00000226148, GPR176, MIR146B, TBCD, PHF19, IGF2, HSD17B1, MIR579, MRPS18B, RNU6-1146P, ZNF146, COMMD1, MYG1-AS1, LOC124900353, LOC124907748, ENSG00000266707, RPS23P5, GRIK3, LOC124904072, AL161729.1, ENSG00000214743,
ENSG00000283010, ENSG00000278964, ULBP3, AC090630.1, ENSG00000241592, ENSG00000249650, GAD2, LINC00710, SHANK2-AS1, FKBP1A, ENSG00000227440, ENSG00000231888, FOXL2, PKMYT1, ENSG00000214132, ACTL9, TSPAN17, ENSG00000227725, ENSG00000242156, ENSG00000226242, PKNOX2-AS1, AL450992.1, NAT14, ENSG00000250256, SNRPF,
RNU6-412P, CCDC136, ENSG00000233928, CYTH1, AP001172.2, KCNS3, ENSG00000283299, ENSG00000262777, ENSG00000258130, MAVS, DMP1-AS1, AC091614.1, SLC25A6P4, ENSG00000279672, CDHR4, ENSG00000235141, AL358452.1, CRELD1, SHISA5, ENSG00000250166, SLC7A6OS, ENSG00000249347, CFAP91, CFAP47, ENSG00000265934,
TRIQK, AC006111.2, RPL31P55, ENSG00000237691, AC087565.1, HBA2, SLC25A12, NR0B1, AC022079.1, LOC105371083, CACNA2D3-AS1, C8orf33, ENSG00000271137, AL353597.1, CYP17A1, FTLP10, AC009065.1, LOC124900314, ENSG00000253606, TOB2, UROD, RN7SL447P, IFNAR2, DPP10-AS1, HS3ST3B1,
AL160262.1, HSPBAP1, CCDC144NL, AC104316.2, ROPN1B, CCDC86P2, THBS4-AS1, MIR3688-2, ENSG00000273796, ENSG00000255517, RN7SL456P, AC025262.1, TCEA3, MAB21L4, KCNQ5-IT1, ENSG00000253434, ARHGAP19-SLIT1, TEX264, AC007688.3, KRTAP5-3, NUP214, TRAV1-2, ENSG00000250906, BANCR, HMGN1P23,
ENSG00000260537, RPS15AP29, RPL34P1, DEGS1, ENSG00000243995, ENSG00000228201, ZNF491, AL359551.1, ENSG00000258995, SLC6A12, WWP1, PITRM1-AS1, TCF12, DDX4, LPAR3, GRHL1, AC132872.1, ENSG00000259996, AZIN1, RNU6-135P, ENSG00000270996, ENSG00000205312, CA14, AC074237.1, RPS6KL1,
ENSG00000218213, ENSG00000213126, FARSA-AS1, Z93930.3, ENSG00000277119, LINC03099, ENSG00000280050, RHPN1-AS1, KRTAP4-12, AL020996.1, COBLL1, TRDMT1, RNF10, LMTK2, DHX37, GTF2I, HDDC3, NME9, ENSG00000250508, H3P21, EPS8L2, AL133520.1, RN7SKP100, RNF126, SPDYC,
ENSG00000259363, CCT6P2, ENSG00000267348, ENSG00000273571, AC012307.1, LOC105372061, CFAP184, AC114730.2, MCRIP1, LINC00632, SHOX2, PPIAP17, SLC7A10, RNF24, AC011912.1, CYP21A1P, DYDC2, MIR208B, C1orf50-AS1, WDR26, AC002064.1, TTC28, GTF2H2C, CTNS, ENSG00000279989,
ST7-AS1, PRKAG3, ENSG00000215353, MIR199A2, RPL23P2, GOLGA6L7, TTC9, AC025154.1, TAC3, GACAT3, ENSG00000279378, ENSG00000267737, STK17B, SLC7A9, FARSB, FAM3C, LINC01535, LINC01587, SLC7A2, AL392023.2, PON1, SNX31, LINC02863, ENSG00000274817, MTNAP1P1,
ENSG00000229827, ENSG00000270729, P2RX4, SLC2A3, PTGER2, ENSG00000273234, ENSG00000205534, MYO18A, RNU6-1078P, CASP2, AC022400.2, AL353803.2, RAB11AP2, IL17RB, AC108863.2, LOC105371993, PPDPF, LINC00620, ZNF438, NEMP1, GPHRB, ARMCX5-GPRASP2, SDHAF4, ST8SIA1, ENSG00000231139,
ENSG00000268510, SEC24B-AS1, MID1IP1, ZNF821, TARID, TSGA10IP, ENSG00000231799, ENSG00000233402, MEF2C, ENSG00000275210, ENSG00000261427, METTL6, CIAO1, DCAF7, ENSG00000233491, RNU6-759P, ENSG00000242686, GUCY2C, AL133268.3, ENSG00000276680, ENSG00000279774, ENSG00000249773, HOXD12, LINC01703, ENSG00000229878,
ENSG00000204060, ENSG00000258785, ENSG00000260342, LOC124902825, LINC03063, CCN1, ENSG00000213772, ENSG00000231976, AC026391.1, CLASRP, MAD2L1BP, AC016773.1, AL034347.1, RNU6-646P, ENSG00000270699, ENSG00000242537, ATF7-NPFF, SNX15, PAXBP1-AS1, AC092756.1, ENSG00000258967, NSMAF, ADGRD1, ENSG00000248101, NEK1,
YY1, ENSG00000280089, AC118755.1, SNORA69, ENSG00000275461, BCL6B, EEF1A2, PDCL2P2, AC023310.4, ENSG00000259337, MALRD1-AS1, RPL21P48, AL645608.4, AC106712.1, CTDNEP1, CHML, PKIB, LINC00616, RNU6-787P, CTCF, EMD, DHH, AC021491.3, ENSG00000223791, S100A6,
SORD2P, TNNC2, ARF1, RAB12, ZCCHC3, HCG18, AP002383.2, TIPRL, RPH3AL, NFKBIB, LOC124903074, HEXA-AS1, LINC01399, ENSG00000237653, RPS15AP12, MREGP1, MEF2A, CD52, ENSG00000241211, LINC02949, RAB38, PI4K2A, ENSG00000235871, GBP6, ENDOG,
ENSG00000254244, LOC100418965, LOC124904917, IL6R-AS1, ENSG00000232445, MIR6739, TDRD1, ENTPD3-AS1, POP4, PPIAP63, ENSG00000248958, ENSG00000272237, PALS2, COX18, CAMK1D, FGF13, RNU6-436P, ENSG00000271977, AC002398.1, APLF, AP001178.1, ENSG00000282975, AC078828.1, CSF1, AVPR1A,
ENSG00000232498, RNU6-97P, NUDT15, LNC-RHL1, ENSG00000272694, TXK, ARHGEF2, MIR7-3, AL136980.1, LINC01856, EMP3, RGMB-AS1, NABP2, RPS3A, NOX5, GGT1, RPS10P15, ESYT1, ENSG00000230121, ENSG00000269012, CHRNA3, GTSF1, MIR9-3HG, AL353604.1, LOC105371789,
ZNF362, PTK2, USH1C, AC008906.1, ENSG00000218537, FAM110D, ENSG00000229172, RNU7-35P, ANKRD46, LINC02569, P3H2, EBAG9P1, IGDCC3, HSP90B1, RPL22P7, AC008759.3, KDM2A, GOT1L1, CSTF3-DT, FKBP10, HIGD1C, MIR6722, THOC3, RNU6-925P, DDX11L10,
ZNF500, GUCY1B1, SLC7A13, MELTF-AS1, ENSG00000227291, ENSG00000227845, ADCK1, ACRV1, TRADD, RN7SKP276, GRTP1, AL353613.1, ENSG00000259084, CENATAC, ENSG00000270269, CERS5, LOC124902847, ENSG00000225386, FGB, RNU6-930P, KIF26B, ENSG00000280893, AL512791.1, ENSG00000261102, ENSG00000273904,
ENSG00000205976, CEBPB, ENSG00000267046, NATD1, RPL4P3, AC005726.1, LNX1, ENSG00000254088, AL731537.2, IGLV2-14, LOC124904813, ARMC1, ENSG00000205971, AWAT1, ITPRID1, CCDC125, CREB3L2-AS1, AC006435.1, RNU7-194P, CCL23, ENSG00000231032, ENSG00000257477, MTND4LP14, AL512380.2, AC006157.1,
SPIN2A, RPS12P12, SLC34A2, ENSG00000235679, NES, AC067751.1, SYS1-DBNDD2, VN1R6P, ENSG00000260213, AC106028.2, MIR1203, DEAF1, AC040934.1, AC010327.5, ARHGAP20, MUC22, KIFAP3, ENSG00000225446, MIR129-2, TMBIM1, MIR4252, ENSG00000256351, TNNT1, ZCCHC8, LOC101929718,
AC004837.2, LINC03123, LOC124900300, ENY2, SAXO3, ALG12, DNAAF3-AS1, ENSG00000245468, ATP5PFP2, LINC02743, SLC36A1, AC010145.1, PCYOX1, SFRP2, HAPLN1, ENSG00000240667, LOC124900367, GABARAPL1, ENSG00000283249, AL391335.1, CBFB, RNA5SP259, MTUS1-DT, HNRNPCP9, ENSG00000225774,
RETSAT, CEP192P1, SORCS2, RN7SL198P, KY, NDUFA5, LOC105369558, CCNI2, ANKLE1, MRPL30, NPY6R, TMEM79, MT1IP, RPSAP1, PSORS1C2, PCDH10-DT, RGS7BP, ZNF503-AS2, RNF215, RNU6-899P, LOC105373888, TMEM183AP4, PARP8, ERGIC3, RPL7AP26,
ACSL1, TRIM29, AC091917.3, LOC105370185, PALD1, GRIN3B, VAPB, PTK2B, OXR1, ESF1, FYN, ENSG00000264589, AL355102.3, KCNT1, REEP4, RASAL2, TAS2R2, LOC124904767, AC137834.2, PSMD13, AL359962.2, MIR217, AL390835.1, PEG10, LINC02122,
ANKRD26, CFLAR-AS1, AL121760.1, CLEC4C, AL359710.1, DACT3-AS1, GTF2B, ENSG00000235945, ENSG00000277602, ENSG00000283602, MIR2276, RPL17P26, ENSG00000234773, ENSG00000230385, CCL20, ENSG00000275201, HTT, ENSG00000264093, AC005304.3, LINC01209, STAT1, AC005224.2, LINC01629, AL023693.1, LTBR,
GPS1, RPL7AP72, ENSG00000233547, MRPL1, RNA5SP377, ENSG00000228506, ENSG00000251401, AC142472.1, FAM111A-DT, ENSG00000279023, RPL23, MTA1, ENSG00000231276, AKAIN1, ENSG00000232117, MYO15A, MTCYBP21, ENSG00000238246, STX11, AL583839.1, METTL17, DNAJC8, ZBBX, LIX1L-AS1, AC009090.1,
RN7SKP38, SLC25A15, H3C7, NIPAL4, NDUFV2P1, ENSG00000225297, JUN, ENSG00000249055, ENSG00000226881, TSPOAP1-AS1, ALOX15P2, ENSG00000264057, AC099552.3, ENSG00000150526, PRCD, AL049871.1, AC110767.1, SHMT1, ENSG00000279161, COX6C, KRTAP22-1, ZNF772, AC113418.1, ROBO4, SUDS3,
HSD17B13, RBM12, MTSS1, B3GALNT1, ENSG00000250523, LOC124900296, DXO, ENSG00000261326, RPL29P21, TSHR, ENSG00000273167, IL13, CIAPIN1, ENSG00000267530, ENSG00000236164, HOOK3, AC018638.7, ADAM11, MIR548AA1, CIMIP1, PPFIA4, Z82214.1, METTL5, LOC105372969, CCDC187,
ENSG00000277290, KCTD9, TMEM200C, HINT1, AC068792.1, LINC01038, RGS6, PLAG1, ITSN2, ELFN2, RSU1, PLK3, UBE2V1, STAT3, AL513523.4, LPAR2, TRGV7, AP1AR, LINC01555, AC010976.1, TUG1, ATG101, H2AC8, RPSAP11, RPL23AP18,
AFG2A, ENSG00000261442, KCTD3, ERF, OSTN, MSR1, LINC00951, CARHSP1, BNC2-AS1, LOC100422287, AL583722.4, ENSG00000272195, ENSG00000232624, AL391704.2, RAB21, AL136234.1, SPX, CILP, ENSG00000283266, OMA1, NT5C2, RLN1, CD3D, FAM53A, SLFN12L,
DUX4L26, RBM39, RPL26L1, ENSG00000216352, MIR1913, COMMD8, MNS1, N4BP3, RNU6-638P, SNORD127, IFT57, PRDX3P3, LINC00173, RNU6-273P, ENSG00000277583, AL158151.2, ENSG00000277502, AC012081.1, SHCBP1, MYO3B-AS1, DVL3, SGTA, RPL21P25, ENSG00000253379, CARMIL2P1,
ZNF20, RPS24, TRAM1, HDC, ATG4B, TFF1, FKBP1C, RN7SL452P, CCDC175, SNORD114-16, OR7E111FP, ENSG00000241556, LBX1, LRSAM1, DOK1, LINC01917, AC239800.2, AL163051.2, AC007620.2, RNASE4, ENSG00000280443, LOC100287856, KRT18P66, ELP1, RPL7AP32,
AC092138.2, DDC-AS1, PSMA5, ENSG00000213857, HDAC4-AS1, AL360169.1, AC008429.3, SLC5A4, AC068051.1, PPP4R3A, ZNF433, MIR3193, LINC01091, GZMK, SLC25A36P1, RN7SL706P, AL031186.1, MIR526A1, DTWD1P1, PPP4R2, LOC124903101, RNF103-CHMP3, POLR2K, MIR5087, SIT1,
TRAV9-2, REG4, C1GALT1C1, GJA9, AP005271.1, OTOF, ENSG00000236480, GFUS, ENSG00000278999, Z99943.1, MTND3P5, FUCA1, ENSG00000248334, LRWD1, LINC01352, GOLGA2P9, MIR8073, STEAP3, KIF11, HRH3, LINC02284, ZNF583, ENSG00000282960, ENSG00000264116, ENSG00000277447,
GIRGL, SUPT6H, MRPS28, ENSG00000240463, SOBP, LINC02784, RNU6-529P, RNU6-11P, NSMCE4A, ENSG00000226074, RANGRF, KCNA2, ENSG00000228218, ENSG00000259079, ATP2A1, ENSG00000224410, RNU7-52P, DHX40P1, SLC31A2, MTND1P26, GOLGA8M, TMX2-CTNND1, RUNX2, SCYL2, ENSG00000270421,
LINC02392, ENSG00000278413, AL031274.1, RNASE11, AC025465.1, SNX7, CHODL, RN7SL328P, MYH9, PRKAB1, ENSG00000254727, SLC35C1, H4C3, SH3BP4, TSPY26P, TSPAN14, ARGLU1, LOC100421692, FCF1, SHANK2, NGFR, ENSG00000213561, RANBP17, ENSG00000225026, RNA5SP274,
ENSG00000230155, BBC3, LSM6, MREG, ENSG00000250061, MIR4268, RPL17P30, LOC124900220, SIKE1, ENSG00000241991, RAB5C, AC007384.1, CEP290, IFT74-AS1, ATP8B5P, NOS1AP, ENSG00000251844, RN7SL322P, WARS2, ENSG00000259592, 5S_rRNA, ENSG00000259064, SH3BP5L, ENSG00000219565, COPZ2,
FCRL2, CHURC1, PNO1, RN7SL385P, AL391497.1, ENSG00000219681, ENSG00000228839, AC092868.2, ACSM1, AC135371.1, AC016885.2, ENSG00000260051, GDF11, SNORA24, ENSG00000227257, ATF7IP2, RPS20P29, CELSR2, MAPRE3-AS1, AC093627.7, C11orf65, AC008966.2, LINC02798, ENSG00000281182, AXL,
SEMA4C, ENSG00000233695, MIR6877, ENSG00000271711, LIN37, DDX11L17, TIA1, NUPR2, GORAB-AS1, PSMG1, AP001893.3, ENSG00000270259, KCND3-AS1, ENSG00000248515, ALMS1, TAF5LP1, CARD8-AS1, STK25, RNU6-770P, DIAPH1-AS1, AC007749.1, ALDH1A1, AL035078.2, ICMT, FBN1-DT,
ENSG00000215086, USP35, ENSG00000224556, NEGR1, RHBDF2, ENSG00000274086, FLYWCH2, RDH12, ENSG00000279204, ENSG00000279370, DICER1-AS1, AC004944.1, GLOD4, RN7SKP270, ZNF470-DT, ADAM3A, UBE2L3, MRPL16, TRA2A, UBFD1, PLBD2, ENSG00000232909, AC104564.5, OR2G1P, ENSG00000226054,
KCNJ15, ZNF747-DT, DNMBP, PTPRD-DT, ENSG00000258179, IGHJ5, ENSG00000272714, RPL34P12, MIR1208, GPX4, AKAP8L, MCM3AP-AS1, ENSG00000231770, ADGRF5P1, RN7SL473P, EPB41L4A, MIR1343, C8orf76, NPRL3, AC012653.2, TMEM216, CCDC127, F8, AC005014.2, H2BC5,
ENSG00000223617, CSNK1G3, ENSG00000259244, ENSG00000233590, LOC124900554, PDC-AS1, RALGPS2, AC023813.1, MCL1, VDR, CA11, MTND1P19, CENPF, ENC1, DNAJC17, AP006219.1, SRPK3, ENSG00000220347, ENSG00000250461, ARHGEF38, AC093915.1, RBP4, CD19, ENSG00000249013, TBC1D30,
MIR302A, BPIFB9P, ENSG00000259031, ENSG00000282950, ENSG00000278953, CDH17, LCN15, HLA-DMA, ENSG00000256591, RANBP10, ENSG00000262067, OR7E100P, LINC01020, SDR39U1, MIR4296, LOC124900311, SOX9, ENSG00000270008, DDC, LOC124900438, RNU6-1122P, LRATD1, AL158835.2, PSME3IP1, RN7SL350P,
RPS21-DT, AC099681.3, TRPS1, NUDT9, ENSG00000262408, AC105290.1, AC074099.1, ZNF554, RHBDL2, OSTM1-AS1, TMEM178B, DNAH3, HYDIN, RPS9P4, ENSG00000228261, ELMOD2, AK1, YPEL5, CRPPA, SLC18A2-AS1, ENSG00000263063, NDUFB4P2, MTATP6P13, ENSG00000255091, RNU6-108P,
LAX1, L1TD1, ENSG00000279962, SLIRP, SPTSSB, HIGD1AP13, AC068888.2, TMEM63B, SGTB, VPS36, AC010336.3, LINC01507, RPL31P29, AL596094.1, ENSG00000144785, STT3A-AS1, DEFB134, AC008083.4, AC090753.1, AC120498.10, ENSG00000229749, RNF183, ENSG00000274346, RNY4P17, ENSG00000274832,
LINC02930, VCAM1, FBXO34-AS1, ENSG00000226773, CSTA, EGFLAM, MTCO1P5, CYTL1, ENSG00000228043, ENSG00000237719, PPP1R26-AS1, SNPH, COMMD9, LRP4, SEMA4F, RAPGEF3, MTND4P14, AC073263.1, GLTP, SOWAHCP5, LINC02791, FOCAD, CXCL1, RPS6P16, RPL17P19,
MAP1B, PRR16, AC091212.1, ENSG00000227615, ENSG00000253483, AL031848.1, RNU6-1261P, PREP-AS1, HRH4, ENSG00000277444, TOB1-AS1, ENSG00000232815, UBXN10, ENSG00000258509, TSC22D1, IL17B, PROS1, ENSG00000244513, ENSG00000229486, RPL7AP61, LOC105376892, ENSG00000227910, PHB1, ARPC4-TTLL3, APBB2,
ENSG00000259585, WDR73, SCAPER, SF3B6, AL451042.1, RN7SL774P, RNASEH2A, CLGN, HMGB1, INSIG1-DT, TUBB8B, ENSG00000233236, VPS13D, ENSG00000219253, ENSG00000227254, AC016590.3, SLC41A1, MTRES1, AL121768.1, DNTTIP1, MTHFSD, RPRD2, ZNF106, ENSG00000262879, SPMIP4,
ENSG00000266955, RPL31P17, KCNK10, ENSG00000250313, SH3KBP1, EPOR, ENSG00000274985, ENSG00000228238, LOC100130137, ENSG00000256717, HSPA4L, LINC00113, ENSG00000283234, RNA5SP426, ENSG00000267245, FSIP1, ACTRT2, ENSG00000235606, ENSG00000230910, SETD1B, SPAG17, MIR1276, NRAD1, RNU6-517P, CAPN15,
FO704657.1, RPL23AP92, AC005144.1, AC096649.1, FLJ38576, TRIM23, ENSG00000213530, AC005618.1, BLVRA, HCST, AL590133.1, ENSG00000276107, ENSG00000232228, LOC105375483, ITPKB, LINC01370, CNIH4, MFSD11, ALDH7A1P1, AC008897.3, HSPA4, RN7SL449P, ENSG00000234927, ENSG00000230530, PRKCH-AS1,
LOC107984851, GYG2, ENSG00000232101, MACROD1, LINC01097, AL162385.2, SNORD15A, LOC101928924, ZNHIT1, DUSP18, AC044840.1, PACSIN1, TRBVB, OGFOD2, CABLES1, ISCU, AC007563.2, ENSG00000227604, ENSG00000237336, GARNL3, CSF2RA, ANKLE2, ENSG00000232920, ENSG00000227718, AP001429.1,
ENSG00000214788, C4orf51, RHEBP3, HOXA1, ENSG00000248114, HMGN1P19, PLA2G4A, GUSBP11, ENSG00000283485, LRRC43, ENSG00000257657, JMJD8, CHFR, RNU6-225P, PTGDR, ENSG00000283451, ENSG00000251229, AC092958.2, RND2, ENSG00000219163, ABAT, LINC01748, CAPN6, AC110769.2, FPR2,
ENSG00000278982, TMEM87B, ENSG00000225639, AC079610.1, ENSG00000250961, MIR3202-2, DUSP16, SLCO1B3, ENSG00000226744, ALS2CL, ENSG00000261054, GNE, ENSG00000240246, ADGRF5, ENSG00000233821, LINC02900, ENSG00000283515, SETD9, ENSG00000255427, RNA5SP119, CENPN, ENSG00000237920, ENSG00000268157, VAMP4, ENSG00000219222,
CNOT10-AS1, TMEM178A, ENSG00000244060, CTU2, ASPHD1, TERT, ENSG00000272980, POLD1, RN7SL344P, GPN2, ENSG00000266904, SSX5, OIP5-AS1, SPECC1L-ADORA2A, MTNR1A, AL359555.1, SP1, RN7SL221P, YAE1-DT, AC126755.3, ABCB5, ZNF628, PTAR1, MARCHF9, UNC13A,
MIR3115, AC090023.2, CRACR2B, PLAUR, PLCG1-AS1, ARAP2-AS1, CHRNG, OGG1, SEC63, AL359706.1, ENSG00000218069, EXOC4, SPECC1-DT, PMS2CL, OR52N4, EVC, BST1, AL391422.2, UGT8, ENSG00000226938, AC025162.1, WDR45B, RNF14P3, DOHH, LINC02688,
AC093799.1, LINC00661, ENSG00000163602, C15orf62, NUP62, AP000350.5, ARMC3, ACSL4, AL606468.1, TUBAP6, GEMIN6, MIR4425, COX5A, AC073316.1, HDAC3, RPL14, ENSG00000234262, ABALON, RPS3AP44, AC092265.1, TCF21, ENSG00000215440, CCDC68, RPS3P3, ENSG00000264881,
LINC01843, ENSG00000251675, B3GAT1-DT, ZC3H12A, ENSG00000233885, SAPCD2P4, TRBV15, OR7E130P, C2orf69, MT1P3, LRFN1, AGFG1, XNDC1N, ENSG00000236343, DGAT2-DT, LOC124900175, GPR132, NF1P6, CHTF18, PRMT3, MUS81, RUNDC3A, AC024587.2, AF121898.1, CA3,
ENSG00000240429, ENSG00000227779, AC009088.3, INHBA, ENSG00000223458, AC010745.3, PAXIP1-DT, RFXAP, IMPACT, ENSG00000226537, NOTCH3, MIR4676, AC078850.2, ENSG00000278865, MYNN, FAM20A, AL807752.5, MIR4666A, SYTL3, CATIP, OPRM1, OSGEPL1, AC100814.1, LINC02071, ENSG00000223841,
AC079305.3, DNAJB1, TRIM54, OR10Y1P, AC138028.6, KRTAP9-6, MCM3AP, MIR550A2, KLHL13, CD300LB, ENSG00000259205, AL133387.1, CD55, RNU5E-4P, MPDU1-AS1, MIR3174, SLC45A4, NOVA1-DT, TNC, CSF3, MIR4713HG, SLC39A2, TACC1, BRINP3, CNTD1,
ENSG00000228825, SNORD48, HMGB1P13, HS1BP3-IT1, ADISSP, LOC112268136, RNU6-702P, HSD11B1, MYOC, ENSG00000224795, GPR32, RN7SL757P, LOC124900323, NBEA, LMO3, MTCYBP9, ENSG00000253391, MIR4729, ENSG00000253879, C1orf167-AS1, FAABTP, ANKRD13B, SNX4, AC111152.2, AC002368.1,
RNU6-258P, AGBL1, ARL14EPL, ARAF, SLC44A2, ENSG00000227205, POLE3, RPL32P27, LOC100129344, OPRL1, CTDP1-DT, TCP1P2, AC026765.2, CASC23, SIPA1L1-AS1, ENSG00000232486, PARVB, ENSG00000233780, RPL13P5, FANCM, AP001625.2, TNK2, ENSG00000280173, ENSG00000250174, CHAD,
SCMH1, MIR106AHG, ADAMTS3, LRRC72, THUMPD3, ENSG00000234595, KCNH3, MEP1A, ENSG00000257169, MIR7851, WFDC21P, ENSG00000279481, EBP, ENSG00000226229, COL4A3, GAD1, MIR5685, PLCB2, SNORA81, HEATR5A, ENSG00000232493, TMEM109, ENSG00000237017, AC098868.1, CCDC78,
ENSG00000224570, ARFIP2, LOC124900431, KIAA1671, ENSG00000172974, SSU72L6, CDRT8, FRG1JP, ENSG00000283421, ENSG00000260272, ENSG00000217085, ENSG00000280198, IRF5P1, ADRM1, PTGER1, AC037441.2, AC108472.1, RPS26P9, Z98752.4, RPL34P20, HELQ, LITAFD, SCARNA17, AC104472.1, ENSG00000235677,
ENSG00000275448, ZNF597, PRRX2-AS1, AL136439.1, ANO4, ENSG00000280354, AL139123.1, ENSG00000251164, ENSG00000244561, IGHD1-7, ANKRD39, TICAM1, TAOK2, RGPD1, OPALIN, GJD3, ZNF407-AS1, PRPS2, MYL6, AL139420.2, EFEMP2, PRH1, NDUFB8P2, RNA5SP490, MAFA,
PRMT2, ENSG00000238290, ENSG00000229015, ENSG00000279562, ASAP2, MVB12A, ZNF256, CEP295, ENSG00000272476, ENSG00000239793, LOC100128601, ENSG00000186047, ENSG00000254182, RN7SL342P, BAG4, MRRF, B3GALT6, FOXL2NB, LOC101929494, ENSG00000176659, MTCO1P49, TNFAIP8, RNU6-1025P, ZNF876P, AL139035.1,
LOC124900270, ENSG00000233643, ENSG00000248955, ENSG00000216439, WEE1, RETREG1, SFT2D1, GDF7, LINC01567, MAGEL2, CEACAM5, TMEM38B, ENSG00000253288, ARL15, CUX2, PPIC, KIFC1, ENSG00000253217, SLC9A3, HOXA10-HOXA9, ENSG00000273623, LINC00957, PIWIL2, SMIM29-AS1, GNAI1,
AC006441.3, ENSG00000225681, SP100, SPRR3, PHRF1, HNRNPA3P7, ENSG00000225650, ENSG00000253841, KLHDC2, ENSG00000252762, TOM1, WNK1, AC073912.1, FLJ30679, KU-MEL-3, FKBP2, UQCRH, ENSG00000224807, VKORC1, TBC1D3P7, ENSG00000272896, ENSG00000239503, ENSG00000264570, PPDPFL, ACTN4,
LY6S-AS1, ARHGEF1, ENSG00000259581, ENSG00000257287, BRCC3P1, ZFP28, MIR524, FDX1, ZEB2, ENSG00000276470, RN7SL262P, SLC10A3, NRBP2, UBE2H, ENSG00000256661, PTTG1, NFIB, ENSG00000271302, SRCAP, PRR14, ENSG00000233040, ENSG00000270458, AC004870.2, LTBP3, RNY1P11,
HOXD13, CYTIP, ENSG00000254594, AL138885.2, FERRY3, HEY1, PRG4, AL592402.1, DEFB1, RNU6-1174P, TMC1, RNU6-1089P, CTSB, TPD52L2, IRS4, TYK2, LCT, DNAJB14, AC084125.4, CHAF1A, PDRG1, SIRT2, CLIP2, RN7SL727P, LINC02227,
AC007100.1, RPL21P81, ZNF850-DT, SEPTIN7P2, LOC100420800, ENSG00000250656, HPD, LINC01637, EXOC2, DSC3, ZNF44, JAK1, PLIN5, RGS9BP, ENSG00000175170, SLC25A38, TINCR, WIPF1-AS1, ENSG00000236751, ENSG00000228466, LOC100419960, FGF20, LOC100128770, AC007292.3, ENSG00000258924,
SPEN-AS1, SLC35D3, ENSG00000258090, INO80B-WBP1, RNU6-821P, RFC5, AC018557.1, C12orf60, ENSG00000280326, MIR126, ENSG00000237601, KCNQ4, RUFY4, SIGLEC16, CHST12, FAM131A, ENSG00000279022, AL669970.2, ENSG00000248993, ENSG00000272384, SLC27A6, ENSG00000283005, AC064852.1, DEFB132, ENSG00000231424,
ENSG00000274235, CRCT1, PDK1, AC245140.2, SPZ1, SART3, ENSG00000205360, RNU1-15P, IGHV3-63, COG5, ENSG00000256209, UGT1A6, AP003472.2, RXYLT1, PSMD3, H4C12, BCL2L2-PABPN1, RN7SKP70, RNF130, AC112176.1, AMIGO3, ENSG00000267618, ENSG00000224117, ENSG00000269998, TCP11L2,
LINC03052, DISP1, B3GALT1-AS1, ENSG00000120341, ENSG00000273142, TPST2P1, AC073218.1, LOC100421402, NME3, ENSG00000231747, FCN2, DENND4C, RNU5F-2P, ENSG00000250357, CDCA2, AC026202.3, KRTAP5-AS1, AC010223.1, ENSG00000233656, AC093843.1, CFAP144P1, ZNF30, RAD51, ENSG00000269110, AL359878.1,
TRIOBP, ENSG00000241438, CDK18, LINC02213, RANBP2, AL357673.2, ENSG00000275372, ACTN2, AC015961.1, MIR132, AL392086.1, AC068599.1, AL450327.1, ENSG00000226147, ENSG00000280063, ENSG00000234800, GNRHR2, ENSG00000257402, CAND1, RNU6-1109P, ENSG00000254554, TCEAL2, ZBTB5, ENSG00000222589, AEBP2,
WNT8B, MYADM, ENSG00000231211, SERTAD3, ENSG00000276494, RNU6-1090P, SYT7, RPS3AP9, OVOL1, ENSG00000230665, AP003168.2, KCNRG, IL7, ENSG00000261439, ENSG00000265179, RNU6-354P, ARMCX1, SLFN11, KRTAP9-2, KANK4, GRAP2, PNMA2, ENSG00000279257, CATSPERT, AC084291.1,
MIR208A, ENSG00000260443, ENSG00000280734, SLC11A2, VPS53, SYPL1P2, JAK3, ENSG00000254265, LOC101928196, EPN2-AS1, GABPB1, LOC124900222, RNU2-39P, KIAA0513, PRSS35, RHOB, MT-TG, CHUK, ENSG00000228217, ENSG00000259195, CACNA2D3, ENSG00000237273, EML4, PRPF19, ENSG00000260308,
GJB1, ENSG00000204584, MIER3, ENSG00000213667, AHSP, ENSG00000213673, AC123786.1, NAALAD2, MT-TQ, LINC02054, RMDN3, ENSG00000259228, TIFA, ENSG00000280193, HSD11B2, ENSG00000252296, ZNF550, AC004825.2, ENPP7P10, MIR6077, FOXO4, SHLD3, GOT1, SNORA1, ATP6AP1,
ATP6V0A4, AVPI1, RNA5SP187, ENSG00000271849, MIR4520-1, RNU4-26P, EXOSC3, PTCH2, CCDC62, RPS2P23, AP003071.1, WIPI1, RPL15P18, MIMS2, RNA5SP387, NPAT, LINC01215, RAD50, ENSG00000223725, PSG6, AC090844.2, JAKMIP1-DT, OTOP3, ZBTB3, QRSL1,
CD81-AS1, ODAD2, ITK, AC010181.2, FBXO45, HINT3, RNU6-750P, AL592301.1, LOC400347, KARS1, PLK2, ENSG00000232380, ALPK2, SCARNA2, ZNF512B, AC064834.1, PGM5P3-AS1, WDR45, LINC01278, ENSG00000282885, BTG2-DT, HIKESHI, KBTBD7, RNU2-25P, S100A7,
ENSG00000239455, HNRNPH1P1, TRAK2, CFDP1, EEF1A1P42, SRSF10, KHNYN, ENSG00000236053, ENSG00000280836, VGLL4, NAP1L1P1, ENSG00000229608, RNU6-639P, ZNF691-DT, YTHDC2, SERPINC1, ENSG00000279212, SNHG16, CMTM5, ENSG00000234283, S100A2, HSPB2, APEH, RIOX2, KRT27,
ENSG00000243495, AC107398.3, SNORA57, ENSG00000203441, IDNK, RPL31P36, ATP2B1-AS1, PLCL2, AC020634.2, PKD1P3, ENSG00000279722, ENSG00000258082, C11orf42, FLVCR1, ENSG00000259350, PSMG4, RNU6-1311P, BNIP3P23, KIAA0586, GRIN2B, ENSG00000232835, AL031670.1, LOC124901528, POM121C, ENSG00000261431,
AC125494.1, KNSTRN, AC093599.1, MEIS2, AL161640.1, ENSG00000229814, SEM1, ENSG00000258796, AC079411.1, ZNF276, RNU6-13P, BRIX1P1, ENSG00000220986, MIR3689F, MIR6080, ENSG00000226543, CPEB2, ZNF595, ENSG00000260404, HTRA2, ZNF687-AS1, ENSG00000186940, C1orf54, YTHDF3, FERD3L,
DIAPH1, ENSG00000239600, ZSCAN5C, NAALADL1, SLC66A1, HOPX, AMPD1, AC005972.1, ENSG00000237525, AL512604.3, CEMIP, AC078851.1, ENSG00000254427, ENSG00000273784, TRAV5, DYNC1LI2-DT, LINC00940, ENSG00000250860, SHF, AC023510.1, ZNF653, AGBL5-AS1, CCDC57, KCTD12, ENSG00000249149,
RBMS3-AS1, SNORD29, KIF13B, PRPSAP2, SNORD13, GREM1, LOC102724135, IGSF22, RETREG1-AS1, ARHGAP17, USP12, SLC8A3, RPL32P30, ENSG00000128692, AC009119.2, RPL21P2, DPY19L2P4, CDKN2B-AS1, ENSG00000164053, LINC00261, MIXL1, ENSG00000254699, RN7SL74P, LITATS1, CDC42SE1,
AC245014.3, CEACAM18, ENSG00000230796, AL590644.1, ENSG00000239254, SALL3, VAV3, ENSG00000255115, TRMT2A, LINC00161, CCAR1, ENSG00000280571, KLHDC7A, PPP1R3A, PKD1L1, PLPPR5-AS1, AL158055.1, RORC, AP003973.2, AL139246.5, TAF10, ACTA2, IARS2P1, PGM5P2, HAO2,
TEX101, ZBTB12, RUBCN, GBA3, ZNF547, PCARE, IGFALS, RNVU1-7, ENSG00000223896, MTND5P1, ZNF134, BCAS3, ENSG00000279259, AC084036.1, RNA5SP140, ENSG00000166104, GOLGA6L2, AC044839.2, RNA5SP38, AL138762.1, AC008937.1, ENSG00000267570, MIR4650-1, COX19, LOC107985688,
AL355803.1, ENSG00000230750, MMP15, MIR199B, RN7SL602P, DOCK2, AC120498.9, YJU2B, RPL5P4, RPSAP54, SLC17A7, ENSG00000276718, GINS4, MIR6799, SELL, AC017048.3, UPRT, ENSG00000181395, FREM2, LINC02889, ENSG00000232654, ENSG00000253801, ZKSCAN7, SOCS1, AP001189.3,
ENSG00000229782, MIR125A, HABP2, ZNF488, RPL21P54, SLC12A9, FSD1L, FCGR2A, LGR5, SLC2A9-AS1, CALM2, POLR2L, MIER1, H2BC7, ENSG00000232805, HS3ST4, CEP68, SFSWAP, SLC2A13, ENSG00000260735, AC015726.1, FAM169BP, ENSG00000267280, RNU1-108P, MAGI3

Factor: FOXA2 (forkhead box A2)
